# Facial dysmorphism-hypertrichosis-epilepsy-intellectual disability/developmental delay-gingival overgrowth syndrome

Organism: Homo sapiens
Source: Orphanet rare diseases and associated genes

A rare, genetic, multiple congenital anomalies/dysmorphic syndrome characterized by variable intellectual disability and/or developmental delay, epilepsy, generalized hypertrichosis, severe gingival overgrowth and visual impairment in some patients. Common craniofacial features include bitemporal narrowing, bushy and straight eyebrows, long eyelashes, low-set ears, deep/short philtrum, everted upper lip, prominent upper and lower vermilion, wide mouth, micrognathia, and retrognathia.

Associated genes (1):
- KCNK4 (potassium two pore domain channel subfamily K member 4): disease-causing germline mutation(s), PMID:30290154

Identifier: ORPHA:598603
Parent terms: is a Malformation syndrome with odontal and/or periodontal component; is a Multiple congenital anomalies/dysmorphic syndrome-intellectual disability; is a Rare disorder with hypertrichosis; is a Genetic multiple congenital anomalies/dysmorphic syndrome-intellectual disability; is a Genetic malformation syndrome with odontal and/or periodontal component
